GO term: sperm mitochondrial sheath
Species: Sus scrofa
Database: Gene Ontology annotations
Description: The tightly packed helical sheath of ATP-producing mitochondria restricted to the midpiece of the sperm flagellum.
Identifier: GO:0097226
Parent terms: is a cellular anatomical structure; part of sperm midpiece
Aspect: cellular component
Evidence codes: IEA electronic annotation

Genes annotated directly (2):
- GK2 (glycerol kinase 2): located in, IEA
- IRGC (immunity related GTPase cinema): located in, IEA
